Organism: Rattus norvegicus
Source: Rat Genome Database disease ontology annotations
Evidence codes: ISO sequence orthology

Genes annotated directly (2):
- Cebpe (CCAAT/enhancer binding protein epsilon): ISO from ClinVar PMID:11313242; ISO from CTD PMID:28369034
- Smarcd2 (SWI/SNF related BAF chromatin remodeling complex subunit D2): ISO from ClinVar; ISO from CTD PMID:28369034

Disease: Specific Granule Deficiency
Identifier: DOID:9000265
Synonyms: Lactoferrin-Deficient Neutrophils; Neutrophil Lactoferrin Deficiency
Parent terms: is a leukocyte disease
Child terms with annotated genes: Specific Granule Deficiency 2 (1); Specific Granule Deficiency 1 (1)
